Disease: Preeclampsia/Eclampsia 5
Species: Rattus norvegicus
Database: Rat Genome Database disease ontology annotations
Identifier: DOID:9008441
Synonyms: PEE5
Parent terms: is a pre-eclampsia
Evidence codes: ISO sequence orthology

Genes annotated directly (1):
- Corin (corin, serine peptidase): ISO from OMIM; ISO from ClinVar PMID:25741868
